Organism: Gallus gallus
Source: miRDB v6.0
Method: targets predicted by MirTarget, scored from 50 to 100; a score above 80 is most likely real

Predicted targets, score 80 to 90 (23):
- ACSL3 (acyl-CoA synthetase long chain family member 3)
- ANKRD52 (ankyrin repeat domain 52)
- CADPS (calcium dependent secretion activator)
- CUL1 (cullin 1)
- DAB2 (DAB adaptor protein 2)
- DENND4A (DENN domain containing 4A)
- EPAS1 (endothelial PAS domain protein 1)
- EXOC5 (exocyst complex component 5)
- GPHN (gephyrin)
- GPRIN3 (GPRIN family member 3)
- KLRN2A (killer cell lectin like receptor N2A)
- LOC420808 (probable 2-ketogluconate reductase-like)
- LRRFIP1 (LRR binding FLII interacting protein 1)
- MAMLD1 (mastermind like domain containing 1)
- NAALADL2 (N-acetylated alpha-linked acidic dipeptidase like 2)
- NDUFA8 (NADH:ubiquinone oxidoreductase subunit A8)
- NR0B2 (nuclear receptor subfamily 0 group B member 2)
- RASL10B (RAS like family 10 member B)
- RECK (reversion inducing cysteine rich protein with kazal motifs)
- ROBO2 (roundabout guidance receptor 2)
- SGMS2 (sphingomyelin synthase 2)
- SLC16A6 (solute carrier family 16 member 6)
- SLC24A3 (solute carrier family 24 member 3)

Predicted targets, score 90 to 100 (9):
- NEO1 (neogenin 1)
- LRRC42 (leucine rich repeat containing 42)
- LUC7L2 (LUC7 like 2, pre-mRNA splicing factor)
- LCORL (ligand dependent nuclear receptor corepressor like)
- SAYSD1 (SAYSVFN motif domain containing 1)
- PITPNA (phosphatidylinositol transfer protein alpha)
- NUCB2 (nucleobindin 2)
- ETV1 (ETS variant 1)
- SH3BP2 (SH3 domain binding protein 2)

Transcript models since retired from RefSeq, score 80 or more (54):
XM_015287541, XM_004942486, XM_015285786, XM_015298548, XM_015289282, XM_004942479, XM_015298609, XM_015298532, XM_015285719, XM_015289291, XM_015279053, XM_015298564, XM_004942473, XM_015289288, XM_015298594, XM_415687, XM_015289286, XM_004942475, XM_015289276, XM_015298535, XM_015283642, XM_015285789, XM_004942477, XM_015298628, XM_004942478,
XM_015289284, XM_015289289, XM_015275266, XM_015280413, XM_015289283, XM_015275926, XM_015298618, XM_015285788, XM_004942474, XM_015298603, XM_015298560, XM_004942471, XM_015289285, XM_015289287, XM_015280412, XM_015275265, XM_015298556, XM_015298573, XM_015289280, XM_015292248, XM_015285787, XM_004942472, XM_015282905, XM_004942481, XM_015285785,
XM_015298613, XM_004942480, XM_004942482, XM_015298528

microRNA: gga-miR-1805-3p
